Organism: Arabidopsis thaliana
Source: miEAA, miRBase Seed family mature

microRNAs (1):
- ath-miR5996

microRNA set: GACAUCC
